Organism: Homo sapiens
Source: Alliance of Genome Resources disease annotations
Evidence codes: IAGP association of genotype and phenotype

Associated genes (5):
- CFTR (CF transmembrane conductance regulator): implicated, IAGP PMID:16078047
- LTA (lymphotoxin alpha): implicated, IAGP PMID:11120931
- HLA-DRB1 (major histocompatibility complex, class II, DR beta 1): implicated, IAGP PMID:25383971; IAGP PMID:11120931
- TNF (tumor necrosis factor): implicated, IAGP PMID:11120931
- HLA-DQB1 (major histocompatibility complex, class II, DQ beta 1): implicated, IAGP PMID:11120931

Disease: typhoid fever
A primary bacterial infectious disease that is a communicable systemic illness, has material basis in Salmonella enterica subsp enterica serovar Typhi, which is transmitted by ingestion of food or water contaminated with the feces of an infected person. The infection has symptom fever, has symptom diarrhea, has symptom prostration, has symptom headache, has symptom splenomegaly, has symptom liver enlargement, has symptom eruption of rose-colored spots, and has symptom leukopenia.
Identifier: DOID:13258
Synonyms: Abdominal Typhus; Enteric Fever; enteric fevers; Typhoid; Typhoid Fevers; typhoids
Parent terms: is a salmonellosis
